GO term: tRNA 5-taurinomethyluridine synthase activity
Species: Arabidopsis thaliana
Database: Gene Ontology annotations
Description: Catalysis of the reaction: 5,10-methylenetetrahydrofolate + taurine + GTP + H2O + uridine34 in tRNA + A = 7,8-dihydrofolate + GDP + phosphate + 5-taurinomethyluridine34 in tRNA + H+ + AH2.
Identifier: GO:0160236
Parent terms: is a transferase activity; is a catalytic activity, acting on a tRNA
Aspect: molecular function
Evidence codes: IBA biological aspect of ancestor

Genes annotated directly (1):
- AT2G13440 (glucose-inhibited division family A protein): contributes to, IBA
